microRNA set: positive regulation of microtubule binding (GO:1904528)
Species: Homo sapiens
Database: miEAA, GO Annotations indirect mature

microRNAs (145):
hsa-miR-4656, hsa-miR-4695-5p, hsa-miR-6870-5p, hsa-miR-509-5p, hsa-miR-522-3p, hsa-miR-221-5p, hsa-miR-6825-5p, hsa-miR-216b-5p, hsa-miR-6726-5p, hsa-miR-302b-5p, hsa-miR-5588-5p, hsa-miR-4779, hsa-miR-5591-5p, hsa-miR-7161-5p, hsa-miR-188-5p, hsa-miR-153-5p, hsa-miR-4720-5p, hsa-miR-3622b-5p, hsa-miR-4718, hsa-miR-4694-3p, hsa-miR-5001-5p, hsa-miR-518f-5p, hsa-miR-4732-3p, hsa-miR-149-5p, hsa-miR-6827-5p,
hsa-miR-523-5p, hsa-miR-4670-3p, hsa-miR-920, hsa-miR-342-3p, hsa-miR-6778-5p, hsa-miR-6865-5p, hsa-miR-345-3p, hsa-miR-522-5p, hsa-miR-484, hsa-miR-4517, hsa-miR-6787-5p, hsa-miR-3152-3p, hsa-miR-3133, hsa-miR-518d-5p, hsa-miR-671-5p, hsa-miR-5584-5p, hsa-miR-758-5p, hsa-miR-509-3-5p, hsa-miR-103a-3p, hsa-miR-125a-5p, hsa-miR-421, hsa-miR-548b-3p, hsa-miR-514b-5p, hsa-miR-584-5p, hsa-miR-130b-5p,
hsa-miR-663a, hsa-miR-7106-5p, hsa-miR-4300, hsa-miR-744-5p, hsa-miR-216a-5p, hsa-miR-185-3p, hsa-miR-548av-3p, hsa-miR-548c-3p, hsa-miR-3646, hsa-miR-30a-5p, hsa-miR-6815-5p, hsa-miR-92a-1-5p, hsa-miR-4498, hsa-miR-125b-5p, hsa-miR-425-5p, hsa-miR-7705, hsa-miR-6828-5p, hsa-miR-6814-5p, hsa-miR-520c-5p, hsa-miR-548as-3p, hsa-miR-889-3p, hsa-miR-4492, hsa-miR-519c-5p, hsa-miR-455-3p, hsa-miR-519a-5p,
hsa-miR-630, hsa-miR-4799-3p, hsa-miR-183-5p, hsa-miR-548u, hsa-miR-1537-5p, hsa-miR-4781-5p, hsa-miR-96-3p, hsa-miR-6802-5p, hsa-miR-519b-5p, hsa-miR-4766-3p, hsa-miR-33a-3p, hsa-miR-4319, hsa-miR-203a-3p, hsa-miR-765, hsa-miR-4753-3p, hsa-miR-526a-5p, hsa-miR-4511, hsa-miR-3173-3p, hsa-miR-545-3p, hsa-miR-224-3p, hsa-miR-218-5p, hsa-miR-107, hsa-miR-423-5p, hsa-miR-6891-5p, hsa-miR-4999-5p,
hsa-miR-762, hsa-miR-8081, hsa-miR-197-3p, hsa-miR-4508, hsa-miR-4723-5p, hsa-miR-6866-3p, hsa-miR-6079, hsa-miR-29a-3p, hsa-miR-218-2-3p, hsa-miR-4777-5p, hsa-miR-513c-5p, hsa-miR-17-3p, hsa-miR-6090, hsa-miR-8087, hsa-miR-5583-3p, hsa-miR-553, hsa-miR-7854-3p, hsa-miR-549a-3p, hsa-miR-8073, hsa-miR-6869-5p, hsa-miR-6750-5p, hsa-miR-340-3p, hsa-miR-5698, hsa-miR-583, hsa-miR-3675-5p,
hsa-miR-4489, hsa-miR-548g-3p, hsa-miR-1908-5p, hsa-miR-670-5p, hsa-miR-302d-5p, hsa-miR-3184-5p, hsa-miR-6822-5p, hsa-miR-1233-5p, hsa-miR-4283, hsa-let-7b-5p, hsa-miR-4305, hsa-miR-5008-5p, hsa-miR-7111-5p, hsa-miR-9500, hsa-miR-5186, hsa-miR-4418, hsa-miR-518e-5p, hsa-miR-3621, hsa-miR-186-3p, hsa-miR-150-5p
